# outer medulla

Organism: Drosophila melanogaster
Source: Alliance of Genome Resources curated wild-type expression

Layers 1-6 of the medulla.

Genes expressed here (8):
- bsh (brain-specific homeobox): (adult stage, immunohistochemistry) PMID:21303851
- CadN (Cadherin-N): (pupal stage P7, immunohistochemistry) PMID:18400161; (pharate adult stage P9, immunohistochemistry) PMID:18400161; 4 more
- for (foraging): (adult stage, immunohistochemistry) PMID:17701979
- hth (homothorax): (adult stage, immunohistochemistry) PMID:21303851
- Oamb (Octopamine receptor in mushroom bodies): (adult stage, in situ reporter) PMID:25743690
- per (period): (adult stage, in situ reporter) PMID:10842219
- run (runt): (adult stage, immunohistochemistry) PMID:21303851
- vvl (ventral veins lacking): (adult stage, immunohistochemistry) PMID:21303851

Further genes annotated to more specific terms (17):
- rst (roughest)
- NetA (Netrin-A)
- kirre (kin of irre)
- DIP-beta (Dpr-interacting protein beta)
- Con (Connectin)
- ort (ora transientless)
- stan (starry night)
- DIP-gamma (Dpr-interacting protein gamma)
- fra (frazzled)
- dpr11 (defective proboscis extension response 11)
- NetB (Netrin-B)
- bdl (borderless)
- Cbp53E (Calbindin 53E)
- VGlut (Vesicular glutamate transporter)
- ChAT (Choline acetyltransferase)
- Vmat (Vesicular monoamine transporter)
- ato (atonal)

Identifier: FBbt:00003749
Parent terms: is a medulla layer; part of plexiform medulla
Child terms with annotated genes: medulla layer M1 (3); medulla layer M2 (8); medulla layer M3 (13); medulla layer M4 (4); medulla layer M5 (2); medulla layer M6 (6)
